Organism: Caenorhabditis elegans
Source: WormEnrichr library InterPro Domains 2019
Set type: genes whose proteins contain a domain or belong to a family

Genes (17):
- ptp-3 (Tyrosine-protein phosphatase Lar-like;protein-tyrosine-phosphatase)
- pir-1 (RNA/RNP complex-1-interacting phosphatase homolog)
- mtm-1 (Phosphatidylinositol-3,5-bisphosphate 3-phosphatase mtm-1)
- egg-4 (Inactive protein-tyrosine phosphatase egg-4)
- ida-1 (Receptor-type tyrosine-protein phosphatase-like ida-1)
- egg-5 (Inactive protein-tyrosine phosphatase egg-5)
- egg-3 (Protein tyrosine phosphatase-like protein egg-3)
- dep-1 (Receptor-type tyrosine-protein phosphatase dep-1)
- clr-1 (Receptor-type tyrosine-protein phosphatase;protein-tyrosine-phosphatase)
- mtm-3 (Phosphatidylinositol-3,5-bisphosphate 3-phosphatase MTMR3)
- eak-6 (Tyrosine-protein phosphatase non-receptor type eak-6)
- ptp-1 (Tyrosine-protein phosphatase 1)
- ptp-2 (Tyrosine-protein phosphatase non-receptor type ptp-2)
- daf-18 (Phosphatidylinositol 3,4,5-trisphosphate 3-phosphatase and dual-specificity protein phosphatase daf-18)
- ptrg-1 (Tyrosine-protein phosphatase 4)
- mtm-6 (Phosphatidylinositol-3,5-bisphosphate 3-phosphatase MTMR6;phosphatidylinositol-3,5-bisphosphate 3-phosphatase)
- sdf-9 (Protein sdf-9)

Gene list: Protein-tyrosine phosphatase, catalytic
